Organism: Homo sapiens
Source: Harmonizome dataset Pathway Commons Protein-Protein Interactions
Set type: interacting protein
Association: protein-protein associations from low-throughput or high-throughput protein-protein interaction data
Measurement: association by data aggregation

Genes (11):
CHEK2, ATM, CRY1, PER2, BMAL1, CSNK1D, CSNK1E, PER1, CRY2, SP1, CLOCK

Gene list: PER3
period circadian clock 3. This gene is a member of the Period family of genes and is expressed in a circadian pattern in the suprachiasmatic nucleus, the primary circadian pacemaker in the mammalian brain. Genes in this family encode components of the circadian rhythms of locomotor activity, metabolism, and behavior. This gene is upregulated by CLOCK/ARNTL heterodimers but then represses this upregulation in a feedback loop using PER/CRY heterodimers to interact with CLOCK/ARNTL. Polymorphisms in this gene have been linked to sleep disorders. Multiple transcript variants encoding different isoforms have been found for this gene. [provided by RefSeq, Jan 2014] (NCBI Entrez Gene Database, 8863)
Link: http://www.ncbi.nlm.nih.gov/gene/8863
